decreased left ventricle diastolic pressure
Mus musculus, Mouse Genome Informatics, Mammalian Phenotype annotations of single-gene genotypes

decrease in the pressure in the left ventricle between heart beats when the heart is relaxed

Identifier: MP:0003821
Synonyms: reduced left ventricle diastolic pressure
Parent terms: is a abnormal heart left ventricle pressure

Genes whose perturbation gives this phenotype (3):
- Myh6 (myosin, heavy polypeptide 6, cardiac muscle, alpha): Myh6<tm1Rbns>/Myh6<+> PMID:8878443
- Nono (non-POU-domain-containing, octamer binding protein): Nono<Gt(YHA266)Byg>/Y PMID:31634484
- Trpv1 (transient receptor potential cation channel, subfamily V, member 1): Trpv1<tm1Jul>/Trpv1<tm1Jul> PMID:16314376
